# Dejerine-Sottas Disease (Disorder)

Organism: Homo sapiens
Source: Harmonizome dataset DisGeNET Gene-Disease Associations
Set type: disease
Association: gene-disease associations curated from genetic association studies
Measurement: genetic association by data aggregation from genome-wide association and other genetic association studies

Genes (172):
NDRG1, HLA-B, SIRT1, IL1RN, UCP2, PLCB4, TAP2, CUX1, TRPM8, MMP3, ENTPD1, FGL2, SLC7A5, RUNX2, PXMP2, MUC2, KIF1B, CBFA2T3, DHTKD1, CTNNB1, HM13, CAT, MT-CO2, CRHR1, MTMR2,
COX6A1, CYBB, CYP4F3, CLDN3, NEFL, HP, PRX, GPX2, TNFSF15, AMACR, MRTFA, IL17F, NFE2L2, DSTN, TTR, IL12B, GPR4, TJP1, LRSAM1, MAPK8, ARG1, S100A9, CASP1, IL23A, ABCB1,
IL25, ANGPT2, SLC22A4, RFC1, TLR6, NOX1, RNMT, SEC14L2, SBF2, CALCA, FCGR3A, LINC02210-CRHR1, NR1I2, NR4A1, GJB1, MEFV, MMP10, NLRP3, NQO1, HPSE, VPS51, KLF5, PILRA, CXCL1, MPO,
BCL2, GARS1, FIG4, FLNB, CLDN4, TLR2, MAD2L1BP, NOX4, S100A12, MT1A, IL10, CMA1, MFN2, VEGFA, IL1B, SLC3A2, BCL3, STAT3, LMNA, SOCS1, GDAP1, NR0B1, USO1, TPSB2, SCAF11,
CBLIF, NXF1, RUNX1, PTPN11, C3, EGLN2, PTGS2, BMAL1, HLTF, IVNS1ABP, SLC12A6, DECR1, MAPK3, HLA-A, DUSP10, IFNG, CASP3, DYNC1H1, NTRK1, COL2A1, IL6, GAS6, TSPO, CRH, CCL2,
ESR1, SOX9, FGD4, LPIN1, HLA-DRB1, RBM45, S100A8, GORASP1, SYT1, RELA, MICB, PLAU, CHRM3, TLR4, MMP9, MYDGF, IDO1, CDH1, CLDN2, IMMP1L, OCLN, GABPA, PLCE1, IGF2BP1, MPZ,
PTK2B, TPSAB1, ZBP1, TAP1, ZNF281, IL17A, TNF, HGF, PMP22, CCL11, VDR, CD68, ITGA1, IL18, AKT1, SH3TC2, EGR2, WNK1, EGFR, ANGPTL4, NFKBIA, RIPK3

Link: https://www.disgenet.org/browser/0/1/0/C0011195
